GO term: midgut development
Species: Xenopus laevis
Database: Gene Ontology annotations
Description: The process whose specific outcome is the progression of the midgut over time, from its formation to the mature structure. The midgut is the middle part of the alimentary canal from the stomach, or entrance of the bile duct, to, or including, the large intestine.
Identifier: GO:0007494
Parent terms: is a digestive tract development
Aspect: biological process
Evidence codes: IMP mutant phenotype

Genes annotated directly (3):
- sox17b.S (SRY (sex determining region Y)-box 17 beta, gene 1 S homeolog): acts upstream of or within, IMP PMID:12591603
- sox17a.L (SRY-box 17 alpha L homeolog): acts upstream of or within, IMP PMID:12591603
- sox17a.S (SRY-box alpha 17 S homeolog): acts upstream of or within, IMP PMID:12591603
